GO term: monoatomic ion homeostasis
Species: Dictyostelium discoideum
Database: Gene Ontology annotations
Description: Any process involved in the maintenance of an internal steady state of monoatomic ions within an organism or cell. Monatomic ions (also called simple ions) are ions consisting of exactly one atom.
Identifier: GO:0050801
Parent terms: is a chemical homeostasis
Child terms with annotated genes: intracellular monoatomic ion homeostasis (62); monoatomic cation homeostasis (78)
Aspect: biological process
Evidence codes: IBA biological aspect of ancestor

Genes annotated directly (1):
- DDB_G0270422 (hypothetical protein): involved in, IBA

Further genes annotated to more specific terms (78):
pip5k3 DDB_G0286043 DDB_G0292162 DDB_G0273537 selk lmpA DDB_G0283271 patA lvsA patB vatM phg1a DDB_G0291720 DDB_G0282067 psenA ctaA CAX1 DDB_G0287825 DDB_G0280235 nxnA abcB5 DDB_G0275815 DDB_G0275555 lvsB ionA
DDB_G0267948 DDB_G0292412 nramp1 DDB_G0291722 DDB_G0281877 fxn DDB_G0274331 psenB DDB_G0273675 vatD-2 DDB_G0277181 DDB_G0279807 DDB_G0289715 DDB_G0286429 hd abcG2 DDB_G0273483 DDB_G0267924 DDB_G0291275 DDB_G0269590 DDB_G0286639 DDB_G0269332 DDB_G0290027 DDB_G0278047 vatD-1
DDB_G0279437 DDB_G0292878 cpnA DDB_G0281489 DDB_G0291141 DDB_G0274723 myoB rtoA nhe1 vatH DDB_G0291758 commd1 vatB atp7a DDB_G0289707 DDB_G0283355 DDB_G0270284 abcG18 DDB_G0283985 DDB_G0283003 dymA DDB_G0291384 racH DDB_G0278609 DDB_G0273235
DDB_G0283855 aco1 DDB_G0288569
